rofecoxib
Homo sapiens, DrugCentral

Targets (4):
- MT-CO2 (mitochondrially encoded cytochrome c oxidase II): pIC50 5.52; enzyme
- PTGER2 (prostaglandin E receptor 2): pKi 7.466; gpcr
- PTGS1 (prostaglandin-endoperoxide synthase 1): pIC50 5.77; enzyme
- PTGS2 (prostaglandin-endoperoxide synthase 2): inhibitor; mechanism of action; pIC50 6.51; enzyme
